Organism: Homo sapiens
Source: CellMarker 2.0
Tissue: Esophagus
Condition: normal

Marker genes (1):
- IGHA1 (immunoglobulin heavy constant alpha 1): experiment (PMID 34389613)

Cell type: Plasma cell, Esophagus
Cell Ontology: CL:0000786
Papers: Clonally expanded, GPR15-expressing pathogenic effector T H 6 cell are associated with eosinophilic esophagitis. Science immunology 2021 (PMID 34389613)
